# abolished protein localization to vacuole during nitrogen starvation

Organism: Schizosaccharomyces pombe
Source: PomBase single-locus phenotype annotations

A cell phenotype in which the localization of a protein to the vacuole is abolished when the cell is subject to nitrogen starvation.

Genes whose perturbation gives this phenotype (8):
- atg7 (activating enzyme Atg7p): atg7delta (deletion, microscopy) PMID:19778961
- atg1 (autophagy serine/threonine protein kinase Atg1): atg1delta (deletion, microscopy) PMID:25803873; atg1delta (deletion, microscopy) PMID:19778961
- pqr1 (ubiquitin-protein ligase E3): pqr1delta (deletion, microscopy) PMID:34147496
- atg4 (Atg8 deconjugator Atg4): atg4delta (deletion, microscopy) PMID:19778961
- atg3 (autophagy-associated protein Atg3): atg3delta (deletion, microscopy) PMID:19778961
- atg12 (autophagy-associated ubiquitin-like modifier Atg12): atg12delta (deletion, microscopy) PMID:19778961
- atg5 (autophagy-associated protein Atg5): atg5delta (deletion, microscopy) PMID:19778961; atg5delta (deletion, microscopy) PMID:27737912
- atg9 (autophagy-associated protein Atg9): atg9delta (deletion, microscopy) PMID:19778961

Identifier: FYPO:0004671
Synonyms: abolished protein localisation to vacuole during nitrogen starvation; abolished protein localization to vacuole during nitrogen depletion; abolished protein localization to vacuole during nitrogen deprivation; protein localization to vacuole abolished during nitrogen starvation
Parent terms: is a abolished protein localization
